TBC1D10B
Homo sapiens, miEAA, miRTarBase mature

microRNAs (20):
- hsa-miR-30c-2-3p
- hsa-miR-30e-5p
- hsa-miR-2114-3p
- hsa-miR-8085
- hsa-miR-149-5p
- hsa-miR-6871-5p
- hsa-miR-30b-5p
- hsa-miR-6731-5p
- hsa-miR-1199-5p
- hsa-miR-324-5p
- hsa-miR-6788-5p
- hsa-miR-30a-5p
- hsa-miR-30d-5p
- hsa-miR-151a-5p
- hsa-miR-6823-3p
- hsa-miR-4663
- hsa-miR-30c-1-3p
- hsa-miR-6751-3p
- hsa-miR-30c-5p
- hsa-miR-6878-5p
